SL 651498
Homo sapiens, Probes & Drugs

Targets (4):
- GABRA1 (gamma-aminobutyric acid type A receptor subunit alpha1): biochemical pActivity 7.97
- GABRA3 (gamma-aminobutyric acid type A receptor subunit alpha3): biochemical pActivity 7.1
- GABRA5 (gamma-aminobutyric acid type A receptor subunit alpha5): biochemical pActivity 6.8
- GABRA2 (gamma-aminobutyric acid type A receptor subunit alpha2): biochemical pActivity 7.52
